Factor: Pou1f1 (POU class 1 homeobox 1)
Organism: Rattus norvegicus
Source: ChIP-Atlas target genes
Method: ChIP-seq peaks within 1 kb of the transcription start site, averaged over public experiments; at most 1,000 genes are listed

Genes ranked by mean peak score (573):
Pou1f1, Phlpp1, Creb3l1, Ube2s, Arhgap27, Zfp93, Ube2z, Avil, Ccl17, Eef1a1, Slc8a2, Nsf, Cxcl14, Pdzrn4, Ifi27l2a, Diaph1, Pax6, Sinhcaf, Ncoa1, Best1, Det1, Ghrl, Aacs, Lep, Hormad2,
Prxl2b, Gtpbp1, Lrrc56, Hras, Stat3, Tti2, Tyw2, Ell, Rras, Six3, Prkrip1, Plekhg2, Med16, Yif1a, Phax, Dhrsx, RT1-CE1, RT1-CE12, Crlf2, Atraid, Mfng, Thra, Atp6v1f, Coil, Prcc,
Sod2, Isy1, Mfap3, Poldip3, Cox6a1, Mlec, Spnl1, Bfar, Six6, Nifk, Fam50b, Socs1, Ahcy, Iah1, Slc25a42, Pou2f1, Zfp384, Stk36, Rnf25, Etv5, Ap2s1, Pclo, Jag2, Ndufs2, Tle4,
Sntb2, Fam220a, Abcb8, Cbx6, Megf6, Smco4, Zfp608, Tnfrsf11b, Slc4a2, Slc25a10, Cdk5, Grxcr2, Hsd17b12, Tmem109, Pkd2l2, Arsl, Ints6, Krt20, Coq7, Grwd1, Ndufs3, Kbtbd4, Spats2, Hist2h2aa3, Tmem117,
Emb, Nop16, Higd2a, Hirip3, Setmar, Bmerb1, Cnot10, Tef, Smarcal1, Aen, Gid8, Psmb4, Srf, Plppr2, Ptprj, Selenoi, Ankrd46, Rps14, Zswim3, Acot8, Pank4, Rps3, Cyp19a1, Atp5if1, Plekhh1,
Slc1a5, Clip4, Triobp, Rnf2, Nr1d1, Aldh6a1, Ttc39d, Acbd4, Stmn2, H3c15, Fez1, Dhcr7, Sumf2, Cox11, Sirt6, Ccdc50, Rpl35al1, Dlx1, Ppp1r2, Zfp513, Zfp428, Ngdn, Actn4, Wbp2, Pgap3,
Lancl2, Btbd9, Kdelr2, Ccna1, Lrrtm2, Dctn6, Wdr43, Opa3, Lars1, Atcay, Fastkd1, Esrra, Wdr62, Supt5h, Zfp148, Myl6, LOC685883, Grcc10, Kl, Acta2, Rgs7bp, Nrarp, Tmem39a, Slc29a1, Nras,
Rmp64, Dusp6, Crtc1, Ppp1cb, Gpsm2, Ppp1r37, Lpcat3, Crebrf, Nhlh1, Hnrnpu, Plg, Phb1, Fam219a, Dnai1, Btbd3, Sec22a, Cep41, Ccdc107, Tsn, Fabp1, Dhx36, Iba57, Slc36a1, Ercc2, Insc,
Zmiz2, Lrrc15, Pex7, Mpp1, Minpp1, Prpf6, Ttll10, Cckbr, Lama4, Htra4, Ctu1, Tax1bp3, Emc6, Calu, Zfp958, Fam234b, Shpk, Cdc37, Map4k4, Aanat, Rras2, Adcy6, Tut1, Rpl32, Hnrnph3,
Atf6, Ostf1, Nmrk1, Dnai3, Deaf1, Numbl, Foxk1, Fchsd2, Tmem144, Tlr9, Zcchc9, C19h16orf46, Lgr4, Zhx1, Mrps17, Gls2, Selenot, Prxl2c, Hcfc2, Fntb, Arpc5, Pnkp, Phf11b, Pdzk1, Mbnl2,
C1r, Ambra1, Tmem160, Sirt2, Nfkbib, Ppargc1a, Fem1a, Alg10, Mrpl24, Plcxd3, Tmem115, C19h19orf53, Vezf1, Hcn4, Wdpcp, Mdh1, Ddx1, Rhebl1, Gphra, Sema3a, Morn4, Trim3, Ndufa12, Minar2, Asic5,
Cbln1, Ankrd52, Med18, Ing5, Nubp1, Hist1h2bq, Ankrd54, Tmem209, Ssmem1, Ndufc2, Lrp10, Dst, Prr13, Or5a1, Ankrd34a, Prpf39, Jund, Vmac, Ndufa11, Dnaaf4, Ckmt2, Tmem243, Gtf3c6, Commd10, Cog7,
Spryd4, Smim12, Vamp1, C11h22orf39, Sp4, Mlxipl, Gspt1, Gng2, Vapb, Rbm8a, Per2, Hat1, E2f3, Rpl36, Ogfod1, Fan1, Chd7, Rbm28, Rbis, Ttc17, Spag7, Sf3b6, Krr1, F12, Tbc1d31,
Snx17, Ing3, Fkbp1b, Eif2b4, Abhd5, Mettl2a, Gckr, C20h6orf136, Pik3c2b, Phf20, Dcaf15, Acvr1b, Rfc5, Cadm1, Tac3, Slc11a1, Nomo1, P3h3, Nin, Epcam, Emc10, Tfpi, St6galnac1, Slc30a2, Slc67a2,
Med27, Liph, Kcnn4, H3f3b, Fa2h, Bpifa3, Tmem101, Tbxas1, Snhg11, Znhit2, Usp18, Pus7, Ssr3, Lsm4, Cct2, LOC499573, Dcaf1, Zbtb10, N4bp1, Zfp575, Mycn, Eloa2l, Dffa, Vta1, Sh3gl2,
Rpn1, Osbp, Mlst8, Fez2, Utrn, Parp2, Nsg2, Mia, Dusp7, Actr8, Srprb, Pex26, Afg3l2, Sigmar1, Rab9a, Qsox2, Psen2, Klhdc1, Gh1, Dpysl2, Clcnkb, Abcf2, Snta1, Nt5c1b, Irak3,
Elapor2, Tinag, Taf8, Sumf1, C18h5orf63, Gtf2h5, Chaf1b, Atg101, Slc33a1, Sdhc, Rad18, Nbr1, Flrt3, Fkbp1a, Brca1, Leng1, Foxj2, Fnbp4, Mettl13, Zfp689, Siglec15, Rpl3, Mrps21, Gtf2b, Doc2g,
Scnm1, Lysmd1, Hepacam2, Ube2f, Thap12, Lefty2, Eif3d, Ube2l6, Ehbp1, Ube2q1, Tp53inp2, Tmem198b, Rps3a, Mgst1, Dnajc14, Clcn3, Ptprh, Kcnab3, Gpi, Try10, Tmem143, Syngr4, Naga, Gins4, Trim50,
Tph2, Tnrc6a, Rpia, Psma8, Or10j3b, Gstm7, Gfus, Cnbp, Utp23, Rbbp5, Ndufb2, Lsm6, Fmc1, Atp5f1d, Stk3, Pip4k2c, Glb1, Ccnt1, Xrn2, Washc2c, Rmdn2, Rad23a, Ndrg3, Immt, Galnt11,
Sirt4, Cd101, Tbc1d8, Smcr8, Scnn1a, Fam161a, Clpb, Cdk2ap1, Snx27, Mapk10, Rpl23, Ier3ip1, Tcerg1, Sfxn5, Rpp40, Lin37, Alk, Tnrc18, Fam168a, Eps8l2, Cflar, Ccdc126, Aplf, Aarsd1, Slc3a2,
Rhbdd2, Metap2, Irak4, Enpp5, Eif4a1, Cntnap5c, Chkb, Ap3m2, Nfatc2ip, Ncoa4, Mxd4, Map2, Hexim2, Taf6l, Emx2, Fip1l1, Lmtk2, Cd276, Bid, Ap3s2, Usp5, Rbbp9, Cdca3, Scrn2, Purb,
Lrrc59, Dus3l, Cyp2u1, Ppp2r1b, Ppp1r12b, Pdzd7, Casc3, Cand2, Clec2d2l2, Hrk, Dusp23, Csnk1g2, Ska1, Rab3gap2, Psmd2, Drd3, Sec24b, Or4p19, Ly96, Fkbp2, Wdr31, Mepce, Eif3c, Timm21, Fcho1,
Slc38a7, Nfkbie, C1galt1, Akap6, Pxmp4, Atp6v1c1, Acvr1, Tmx2, Med19, Zcchc8, Elmod1, Uchl1, Usp46, Ufc1, Psmb7, Mideas, Kif21a, Faap24, Cmas, Cep89, Ascc2, Arhgap35, Drc8
